Relations of Homo sapiens ACOX1 in curated interaction databases, through Pathway Commons

ACOX1 interacts with AADAT (BioGRID) [PMID 31536960]; ACAA1 (BioGRID) [PMID 33961781]; ACBD7 (IntAct/BioGRID) [PMID 28514442, 33961781]; ACTR2 (BioGRID) [PMID 35831314]; ADAMTSL1 (IntAct/BioGRID) [PMID 28514442, 33961781]; AGPS (BioGRID) [PMID 34079125]; ALDH2 (BioGRID) [PMID 31536960]; ANLN (BioGRID) [PMID 31586073]; APBA1 (BioGRID) [PMID 33961781]; ARL2 (BioGRID) [PMID 33961781]; ARPC2 (BioGRID) [PMID 35831314]; ASL (BioGRID) [PMID 35831314]; ASS1 (BioGRID) [PMID 31536960]; ATOH1 (BioGRID) [PMID 27542412]; ATP6V1H (BioGRID) [PMID 33961781]; BOC (IntAct/BioGRID) [PMID 28514442, 33961781]; C18orf21 (BioGRID) [PMID 33961781]; CAT (IntAct/BioGRID) [PMID 26344197, 29568061]; CCR1 (BioGRID) [PMID 33961781]; CDKN2C (BioGRID) [PMID 33961781]; CHCHD4 (BioGRID) [PMID 31536960]; COX6B1 (BioGRID) [PMID 22939629]; CRAT (BioGRID) [PMID 31536960]; CS (BioGRID) [PMID 31536960]; CYREN (BioGRID) [PMID 33961781].
ACOX1 interacts with DCPS (BioGRID) [PMID 29478914]; DDX19B (BioGRID) [PMID 26186194]; DUSP14 (IntAct/BioGRID) [PMID 28514442, 33961781]; ECHS1 (BioGRID) [PMID 31536960]; ECI1 (BioGRID) [PMID 22939629]; EFHD1 (BioGRID) [PMID 35831314]; ENO2 (BioGRID) [PMID 31536960]; EPB41L5 (BioGRID) [PMID 33961781]; FAM136A (BioGRID) [PMID 33961781]; FOXS1 (IntAct/BioGRID) [PMID 26186194, 28514442, 33961781]; GABARAPL1 (IntAct) [PMID 20562859]; GPX1 (BioGRID) [PMID 31536960]; GRHPR (BioGRID) [PMID 22939629]; GSR (BioGRID) [PMID 31536960]; GSTA1 (BioGRID) [PMID 26186194, 33961781]; HNF4A (BIND) [PMID 14988562]; HNRNPF (IntAct/BioGRID) [PMID 28514442]; HS1BP3 (BioGRID) [PMID 33961781]; HSCB (IntAct/BioGRID) [PMID 28380382]; HSD17B7 (IntAct/BioGRID) [PMID 30021884]; HSPA2 (BioGRID) [PMID 31536960]; IDH1 (BioGRID) [PMID 31536960]; KHDRBS2 (IntAct/BioGRID) [PMID 28514442, 33961781]; LACRT (IntAct/BioGRID) [PMID 28514442]; LAD1 (BioGRID) [PMID 33961781].
ACOX1 interacts with LAP3 (BioGRID) [PMID 31536960]; LHFPL4 (BioGRID) [PMID 33961781]; LITAF (IntAct/BioGRID) [PMID 28514442]; LRRC66 (IntAct/BioGRID) [PMID 30021884]; M6PR (BioGRID) [PMID 22939629]; MBNL1 (BioGRID) [PMID 33961781]; MBNL2 (IntAct/BioGRID) [PMID 26186194, 28514442, 33961781]; MCFD2 (BioGRID) [PMID 31536960]; MCM2 (BioGRID) [PMID 25963833]; MRPL12 (BioGRID) [PMID 22939629]; NHERF2 (BioGRID) [PMID 33961781]; NUP62 (BioGRID) [PMID 26344197]; OGT (BioGRID) [PMID 32994395]; OR2A4 (BioGRID) [PMID 33961781]; PACSIN2 (BioGRID) [PMID 31536960]; PALLD (BioGRID) [PMID 22939629]; PCYT1A (BioGRID) [PMID 33961781]; PEX14 (IntAct) [PMID 22002062]; PEX5 (BioGRID) [PMID 20178365, 22002062, 28724525, 30378028]; PGD (BioGRID) [PMID 31536960]; PHYH (BioGRID) [PMID 33961781]; PNMA1 (BioGRID) [PMID 26186194]; PPWD1 (BioGRID) [PMID 26344197]; PRKN (BioGRID) [PMID 35256949, 35509820]; PTDSS1 (BioGRID) [PMID 33961781].
ACOX1 interacts with RAB11B (BioGRID) [PMID 33961781]; RAB30 (IntAct/BioGRID) [PMID 28514442, 33961781]; RAB6B (IntAct/BioGRID) [PMID 28514442, 33961781]; RAF1 (IntAct/BioGRID) [PMID 26496610]; RECK (IntAct/BioGRID) [PMID 28514442, 33961781]; RIDA (IntAct/BioGRID) [PMID 28514442, 33961781]; RPLP0 (BioGRID) [PMID 26186194]; SCP2 (HPRD) [PMID 10856712]; SFXN1 (BioGRID) [PMID 31536960]; SINHCAF (IntAct/BioGRID) [PMID 28514442]; SLC25A20 (BioGRID) [PMID 31536960]; SLC2A4 (BioGRID/HPRD) [PMID 16396496]; SMAD4 (BioGRID) [PMID 31932471]; SSUH2 (BioGRID) [PMID 33961781]; STX17 (BioGRID) [PMID 33961781]; TAOK3 (BioGRID) [PMID 31536960]; TMED9 (BioGRID) [PMID 22939629]; TRIM67 (BioGRID) [PMID 36215168]; TXNDC16 (BioGRID) [PMID 33961781]; TXNRD2 (BioGRID) [PMID 31536960]; TYSND1 (IntAct/BioGRID) [PMID 22002062]; UBA1 (IntAct) [PMID 25260751]; UBA5 (IntAct/BioGRID) [PMID 28514442, 33961781]; UBE2D2 (IntAct/BioGRID) [PMID 26186194, 28514442, 33961781]; UBE2N (IntAct) [PMID 25260751].
ACOX1 interacts with UBE2V1 (IntAct) [PMID 25260751]; ZRANB1 (BioGRID) [PMID 35944360].